PMC4042849-rsob-4-140029.pdf-4-P53 TP53
Homo sapiens, Enrichr library Rummagene transcription factors

Study: PMC4042849
Set type: gene sets mined from supplementary tables of open-access papers
Resource: https://rummagene.com/

Genes (18):
ADGRB3, AUTS2, CLSTN2, DKK2, DLG2, ELMO1, ERBB4, HCN1, KCND2, LRP1B, LRRC7, NPAS3, PAK5, PSD3, PTPRD, RALYL, SLC44A5, SYNPR
